Srek1
Mus musculus, miEAA, miRTarBase mature

microRNAs (14):
- mmu-let-7b-5p
- mmu-miR-100-3p
- mmu-miR-128-3p
- mmu-miR-186-5p
- mmu-miR-203-3p
- mmu-miR-223-3p
- mmu-miR-329-3p
- mmu-miR-362-3p
- mmu-miR-466f-3p
- mmu-miR-466q
- mmu-miR-467f
- mmu-miR-669c-3p
- mmu-miR-7085-3p
- mmu-miR-9-5p
